Organism: Mus musculus
Source: Gene Ontology annotations
Aspect: biological process
Evidence codes: IBA biological aspect of ancestor; IC inferred by curator; IDA direct assay; IEA electronic annotation; IGI genetic interaction; IMP mutant phenotype; ISO sequence orthology

Genes annotated directly (17):
- Apln (apelin): involved in, IEA; ISO
- Creb3l1 (cAMP responsive element binding protein 3-like 1): involved in, ISO
- Fgfrl1 (fibroblast growth factor receptor-like 1): acts upstream of or within, IC PMID:11418238
- Gpc1 (glypican 1): involved in, IDA PMID:20100867; IBA
- Ngfr (nerve growth factor receptor (TNFR superfamily, member 16)): acts upstream of or within, IMP (negatively regulates fibroblast growth factor receptor signaling pathway) PMID:10588868
- Prdm14 (PR domain containing 14): acts upstream of or within, IMP (occurs in primordial germ cell; negatively regulates fibroblast growth factor receptor signaling pathway) PMID:23670199
- Shisa2 (shisa family member 2): acts upstream of or within, IDA PMID:17481602 | involved in, IBA
- Spry1 (sprouty RTK signaling antagonist 1): acts upstream of or within, IDA PMID:11585837 | involved in, IBA; IEA; ISO
- Spry2 (sprouty RTK signaling antagonist 2): acts upstream of or within, IDA PMID:11585837; IGI with Fgf8 (negatively regulates fibroblast growth factor receptor signaling pathway) PMID:15809037 | involved in, IBA
- Spry3 (sprouty RTK signaling antagonist 3): involved in, IBA
- Spry4 (sprouty RTK signaling antagonist 4): involved in, IBA
- Sulf1 (sulfatase 1): involved in, IGI with Sulf2 PMID:17593974; IDA PMID:20410206; IGI with Sulf2 (occurs in podocyte) PMID:21719793; IBA; 2 more
- Sulf2 (sulfatase 2): involved in, IGI with Sulf1 PMID:17593974; IGI with Sulf1 (occurs in podocyte) PMID:21719793; IBA; IEA
- Tcf7l2 (transcription factor 7 like 2, T cell specific, HMG box): acts upstream of or within, IMP (negatively regulates fibroblast growth factor receptor signaling pathway) PMID:17919533
- Thbs1 (thrombospondin 1): involved in, ISO
- Wnt4 (WNT family member 4): acts upstream of or within, IGI with Fgf9 (negatively regulates fibroblast growth factor receptor signaling pathway) PMID:16700629
- Wnt5a (WNT family member 5A): acts upstream of or within, IMP (negatively regulates fibroblast growth factor receptor signaling pathway) PMID:18351662

GO term: negative regulation of fibroblast growth factor receptor signaling pathway
Any process that stops, prevents, or reduces the frequency, rate or extent of fibroblast growth factor receptor signaling pathway activity.
Identifier: GO:0040037
Synonyms: down regulation of fibroblast growth factor receptor signaling pathway; down-regulation of fibroblast growth factor receptor signaling pathway; downregulation of fibroblast growth factor receptor signaling pathway; negative regulation of FGF receptor signaling pathway; negative regulation of FGF receptor signalling pathway; negative regulation of FGFR signaling pathway
Parent terms: is a negative regulation of signal transduction; is a regulation of fibroblast growth factor receptor signaling pathway; is a negative regulation of cellular response to growth factor stimulus
Regulates: negatively regulates fibroblast growth factor receptor signaling pathway
